Organism: Homo sapiens
Source: miEAA, GO Annotations indirect mature

microRNAs (105):
- hsa-let-7b-5p
- hsa-miR-1226-3p
- hsa-miR-1227-3p
- hsa-miR-1228-3p
- hsa-miR-1228-5p
- hsa-miR-124-3p
- hsa-miR-128-3p
- hsa-miR-1284
- hsa-miR-1295b-3p
- hsa-miR-140-3p
- hsa-miR-143-5p
- hsa-miR-15a-3p
- hsa-miR-1827
- hsa-miR-18a-5p
- hsa-miR-192-5p
- hsa-miR-203b-3p
- hsa-miR-215-5p
- hsa-miR-216a-3p
- hsa-miR-219a-1-3p
- hsa-miR-26b-5p
- hsa-miR-300
- hsa-miR-3074-5p
- hsa-miR-3138
- hsa-miR-3147
- hsa-miR-329-3p
- hsa-miR-335-5p
- hsa-miR-3613-3p
- hsa-miR-3619-3p
- hsa-miR-362-3p
- hsa-miR-3671
- hsa-miR-3681-3p
- hsa-miR-3689d
- hsa-miR-377-5p
- hsa-miR-381-3p
- hsa-miR-381-5p
- hsa-miR-3929
- hsa-miR-3941
- hsa-miR-3944-5p
- hsa-miR-4259
- hsa-miR-4478
- hsa-miR-448
- hsa-miR-4530
- hsa-miR-4537
- hsa-miR-455-3p
- hsa-miR-4643
- hsa-miR-4649-3p
- hsa-miR-4649-5p
- hsa-miR-4717-5p
- hsa-miR-4719
- hsa-miR-4722-5p
- hsa-miR-4731-3p
- hsa-miR-4733-5p
- hsa-miR-4756-3p
- hsa-miR-4768-3p
- hsa-miR-4776-5p
- hsa-miR-4786-5p
- hsa-miR-4789-5p
- hsa-miR-4800-5p
- hsa-miR-4801
- hsa-miR-484
- hsa-miR-485-5p
- hsa-miR-487a-5p
- hsa-miR-487b-5p
- hsa-miR-500a-5p
- hsa-miR-5186
- hsa-miR-548p
- hsa-miR-550b-2-5p
- hsa-miR-5704
- hsa-miR-571
- hsa-miR-603
- hsa-miR-606
- hsa-miR-6072
- hsa-miR-6086
- hsa-miR-6134
- hsa-miR-615-3p
- hsa-miR-634
- hsa-miR-6499-3p
- hsa-miR-6507-5p
- hsa-miR-6516-5p
- hsa-miR-665
- hsa-miR-670-3p
- hsa-miR-6729-5p
- hsa-miR-6746-5p
- hsa-miR-6767-3p
- hsa-miR-6771-5p
- hsa-miR-6808-5p
- hsa-miR-6825-5p
- hsa-miR-6840-3p
- hsa-miR-6851-5p
- hsa-miR-6872-3p
- hsa-miR-6880-5p
- hsa-miR-6884-5p
- hsa-miR-6891-3p
- hsa-miR-6893-5p
- hsa-miR-7114-5p
- hsa-miR-7158-3p
- hsa-miR-7160-5p
- hsa-miR-767-5p
- hsa-miR-7702
- hsa-miR-7847-3p
- hsa-miR-7974
- hsa-miR-8064
- hsa-miR-8485
- hsa-miR-922
- hsa-miR-940

microRNA set: L-proline transmembrane transporter activity (GO:0015193)
